Organism: Gallus gallus
Source: Gene Ontology annotations
Aspect: biological process
Evidence codes: IEA electronic annotation; ISS sequence or structural similarity

Genes annotated directly (1):
- LHX1 (LIM homeobox 1): involved in, IEA; ISS

GO term: positive regulation of anterior head development
Any process that activates or increases the frequency, rate or extent of anterior head development.
Identifier: GO:2000744
Parent terms: is a positive regulation of developmental process; is a regulation of anterior head development
Regulates: positively regulates anterior head development
